Organism: Homo sapiens
Source: Enrichr library PFOCR Pathways 2023
Set type: genes read from a pathway figure of a published paper
Resource: https://pfocr.wikipathways.org/

Genes (10):
ATG13, ATG5, ATM, ERBB2, ERBB3, ERBB4, MET, MTOR, PDGFRA, ULK1

Gene list: PMC6311107 F4
Study: PMC6311107
